Organism: Homo sapiens
Source: ENCODE eCLIP, as collected in the RBP Gene Set Collection v1.0
Content: genes whose RNA carries reproducible eCLIP peaks of the protein in the named cell line

Bound RNAs (166):
ABCA2, ACTB, AKAP6, AMDHD2, ARHGEF40, ASGR2, ASPSCR1, ATP6V0B, AXIN2, BAX, BCL2L2-PABPN1, BHLHE40, BMP4, CARD10, CCDC183, CCN2, CCS, CHDH, CLASRP, COL9A3, CROCCP2, CSNK1G2, CTDSP1, CTTN, CYP2W1,
DAZAP1, DDB1, DEPP1, DHX38, DUS1L, DUSP1, DUSP9, EEF1A1, EIF1, ENGASE, ENO2, EPS8L2, FASN, FASTK, FBXO31, FBXO44, FDPS, FTCD, GAPDH, GAS5, GDI1, GGA2, GIGYF1, GLYCTK, GPT2,
GPX4, GRAMD1A, GRB7, GTF3C5, HDHD3, HERPUD1, HNRNPH1, HPN, ITIH3, KIAA0825, KIF22, KIF5C-AS1, KXD1, LAMA5, LCAT, LINC00115, LYPLA2, MCL1, MLXIPL, MTMR4, MTND6P3, MVD, MXRA8, NDRG1, NFKBIA,
NKD1, NOTUM, NPEPL1, NSMF, OBSL1, OSBPL2, P3H1, PABPN1, PCBD2, PCED1A, PCK1, PCK2, PCYT2, PEG3, PIM1, PIM3, PLXNB1, PNN, POR, PPP1R10, PREB, PROC, PRRC2B, PTBP1, PYCR1,
RABL6, RALY, RFC1, RHBG, RILPL1, RNF126, RNF44, RNU6-32P, RNU6-33P, RNU6-36P, RNU6-6P, RNU6-9, RPL13A, RPL3, RPL31, RPL37A, SAT1, SEMA3B, SEMA4G, SERPINE1, SF1, SGK1, SLC12A4, SLC16A3, SLC25A10,
SLC26A6, SLC2A3, SLC2A4RG, SLC38A2, SLC6A8, SNTB1, SNX6, SOX9, SP5, SPAG4, SPHK1, SRSF2, STK25, STX16, STX16-NPEPL1, TCIRG1, TF, TINAGL1, TM4SF5, TMEM259, TNFRSF10B, TNRC6A, TNS1, TRAF4, TRIM13,
TRIM28, TRIM47, TRPC4AP, TXNIP, UPF1, USP38, VEGFA, WDR5, XBP1, XYLB, YTHDF1, ZFP36L2, ZIM2, ZKSCAN1, ZNF331, ZNF512B

RNA-binding protein and cell line: SUPV3L1 HepG2
